# Pathological accumulation of air in tissues

Organism: Homo sapiens
Source: DisGeNET, all sources
Class: Pathologic Function

Score 0.3 or more (12):
SERPINA1 FBLN5 ABCA3 APOE CEBPA NFE2L2 NOS2 PPP2R2A PPP2R2C PPP2R5A TP53 KL

Score 0.1 to 0.3 (50):
- MCAM (melanoma cell adhesion molecule)
- MMP9 (matrix metallopeptidase 9)
- TIMP1 (TIMP metallopeptidase inhibitor 1)
- PPP1R15A (protein phosphatase 1 regulatory subunit 15A)
- RHOH (ras homolog family member H)
- BICD1 (BICD cargo adaptor 1)
- CD19 (CD19 molecule)
- MS4A1 (membrane spanning 4-domains A1)
- CD81 (CD81 molecule)
- CFTR (CF transmembrane conductance regulator)
- COL1A1 (collagen type I alpha 1 chain)
- COL5A1 (collagen type V alpha 1 chain)
- COL5A2 (collagen type V alpha 2 chain)
- CR2 (complement C3d receptor 2)
- DNASE1L3 (deoxyribonuclease 1L3)
- ELN (elastin)
- EVC (EvC ciliary complex subunit 1)
- FBN1 (fibrillin 1)
- GLA (galactosidase alpha)
- GLI1 (GLI family zinc finger 1)
- HLA-DRB1 (major histocompatibility complex, class II, DR beta 1)
- LMNA (lamin A/C)
- MGP (matrix Gla protein)
- NFKB1 (nuclear factor kappa B subunit 1)
- NFKB2 (nuclear factor kappa B subunit 2)
- PRKCD (protein kinase C delta)
- ALDH18A1 (aldehyde dehydrogenase 18 family member A1)
- SCNN1A (sodium channel epithelial 1 subunit alpha)
- SCNN1B (sodium channel epithelial 1 subunit beta)
- SCNN1G (sodium channel epithelial 1 subunit gamma)
- SON (SON DNA and RNA binding protein)
- TAP1 (transporter 1, ATP binding cassette subfamily B member)
- TAP2 (transporter 2, ATP binding cassette subfamily B member)
- TAPBP (TAP binding protein)
- TSC1 (TSC complex subunit 1)
- TSC2 (TSC complex subunit 2)
- LTBP4 (latent transforming growth factor beta binding protein 4)
- TNFSF12 (TNF superfamily member 12)
- FARSB (phenylalanyl-tRNA synthetase subunit beta)
- SPINK5 (serine peptidase inhibitor Kazal type 5)
- TNFRSF13B (TNF receptor superfamily member 13B)
- ICOS (inducible T cell costimulator)
- EFEMP2 (EGF-like fibulin extracellular matrix protein 2)
- DYNC2LI1 (dynein cytoplasmic 2 light intermediate chain 1)
- NSMCE3 (NSE3 component of SMC5/6 complex)
- BTNL2 (butyrophilin like 2)
- CDT1 (chromatin licensing and DNA replication factor 1)
- TNFRSF13C (TNF receptor superfamily member 13C)
- EVC2 (EvC ciliary complex subunit 2)
- FLCN (folliculin)

Score below 0.1, mostly text-mined (7):
EPHX1, FGF7, FGFR2, HGF, IFNG, MET, CCL5

UMLS: C0013990
